Organism: Homo sapiens
Source: Orphanet rare diseases and associated genes

Associated genes (29):
- ALK (ALK receptor tyrosine kinase): part of a fusion gene, PMID:25501013 PMID:25148236
- BRAF (B-Raf proto-oncogene, serine/threonine kinase): disease-causing somatic mutation(s), PMID:12670889 PMID:17891228 PMID:25702102
- CCDC6 (coiled-coil domain containing 6): part of a fusion gene, PMID:25407564
- DIRC3 (disrupted in renal carcinoma 3): major susceptibility factor, PMID:23894154
- EIF1AX (eukaryotic translation initiation factor 1A X-linked): disease-causing somatic mutation(s), PMID:25417114
- ERC1 (ELKS/RAB6-interacting/CAST family member 1): part of a fusion gene, PMID:10337992
- ETV6 (ETS variant transcription factor 6): part of a fusion gene, PMID:24327398
- FOXE1 (forkhead box E1): major susceptibility factor, PMID:21730105
- GAS8-AS1 (GAS8 antisense RNA 1): disease-causing somatic mutation(s), PMID:26941397
- GOLGA5 (golgin A5): part of a fusion gene, PMID:9443391 PMID:17062879
- HRAS (HRas proto-oncogene, GTPase): disease-causing somatic mutation(s), PMID:25132659 PMID:25648502 PMID:25109485
- KRAS (KRas proto-oncogene, GTPase): disease-causing somatic mutation(s), PMID:23625203 PMID:25132659 PMID:25648502
- LPAR4 (lysophosphatidic acid receptor 4): disease-causing somatic mutation(s), PMID:26941397
- NCOA4 (nuclear receptor coactivator 4): part of a fusion gene, PMID:8290261 PMID:25407564
- NDUFA13 (NADH:ubiquinone oxidoreductase subunit A13): disease-causing somatic mutation(s), PMID:15841082
- NKX2-1 (NK2 homeobox 1): major susceptibility factor, PMID:21730105
- NRAS (NRAS proto-oncogene, GTPase): disease-causing somatic mutation(s), PMID:25132659 PMID:25648502 PMID:25109485
- NTRK1 (neurotrophic receptor tyrosine kinase 1): part of a fusion gene, PMID:9172002 PMID:9169129 PMID:19883730
- NTRK3 (neurotrophic receptor tyrosine kinase 3): part of a fusion gene, PMID:24327398
- PAX8 (paired box 8): part of a fusion gene, PMID:10958784 PMID:25069464 PMID:25708358
- PCM1 (pericentriolar material 1): part of a fusion gene, PMID:10980597
- PPARG (peroxisome proliferator activated receptor gamma): part of a fusion gene, PMID:10958784 PMID:25069464 PMID:25708358
- RET (ret proto-oncogene): part of a fusion gene, PMID:25407564 PMID:17891228
- TERT (telomerase reverse transcriptase): disease-causing somatic mutation(s), PMID:27875244 PMID:27581851
- TFG (trafficking from ER to golgi regulator): part of a fusion gene, PMID:9172002 PMID:9169129
- TPR (translocated promoter region, nuclear basket protein): part of a fusion gene, PMID:9172002 PMID:1532241
- TRIM24 (tripartite motif containing 24): part of a fusion gene, PMID:10439047 PMID:17062879
- TRIM27 (tripartite motif containing 27): part of a fusion gene, PMID:12787916 PMID:17062879
- TRIM33 (tripartite motif containing 33): part of a fusion gene, PMID:10439047 PMID:17062879

Disease: Differentiated thyroid carcinoma
A rare, slow-growing, epithelial thyroid carcinoma typically presenting as an asymptomatic thyroid mass and is classed as either papillary thyroid cancer (PTC), follicular thyroid cancer (FTC) or Hurthle cell thyroid cancer (HCTC).
Identifier: ORPHA:146
Parent terms: is a Rare thyroid carcinoma; is a Pediatric thyroid carcinoma
